tongue development (GO:0043586)
Rattus norvegicus, miEAA, GO Annotations indirect mature

microRNAs (2):
rno-miR-378a-3p, rno-miR-193b-3p
